Organism: Mus musculus
Source: miEAA, miRBase Seed family mature

microRNAs (2):
mmu-miR-6402, mmu-miR-5626-3p

microRNA set: AGCAGUU
